# ATPase activator activity

Organism: Schizosaccharomyces pombe
Source: Gene Ontology annotations
Aspect: molecular function
Evidence codes: IBA biological aspect of ancestor; IDA direct assay; IEA electronic annotation; ISO sequence orthology

Binds to and increases the activity of an ATP hydrolysis activity.

Genes annotated directly (13):
- mal3 (microtubule-binding protein Mal3): enables, IDA PMID:15665379
- sfr1 (DNA recombination mediator Sfr1): enables, IDA (has input rad51) PMID:16921379; IDA (has input rad51) PMID:32204793
- xdj1 (DNAJ protein Xdj1): enables, ISO; IBA
- scj1 (DNAJ domain-containing protein Scj1): enables, IBA
- mas5 (DNAJ domain-containing protein Mas5): enables, IBA
- tfb2 (transcription factor TFIIH complex subunit Tfb2): enables, IEA
- mis4 (adherin Mis4): enables, IDA (has input psm1) PMID:33176147
- mdj1 (DNAJ domain-containing protein Mdj1): enables, ISO (has input ssc1)
- swi5 (protein Swi5): enables, IDA (has input rad51) PMID:16921379; IDA (has input rad51) PMID:32204793
- jac1 (DNAJ domain-containing protein Jac1): enables, IDA (has input ssc1; part of [2Fe-2S] cluster assembly) PMID:26545917; IEA
- SPOM_SPBC32H8.01C (uncharacterized protein): enables, ISO; IBA
- aha1 (chaperone activator Aha1): enables, IDA (has input hsp90) PMID:23664927; IEA; IBA
- tim14 (TIM23 translocase complex subunit Tim14): enables, IBA; IEA

Identifier: GO:0001671
Synonyms: ATPase stimulator activity
Parent terms: is a molecular function activator activity
